Organism: Homo sapiens
Source: Enrichr library Elsevier Pathway Collection
Set type: genes taking part in a curated pathway
Resource: http://www.transgene.ru/disease-pathways/

Genes (20):
MYB, KLF5, AURKA, SKP1, NFKB2, CCNE2, MYC, CDC6, RBX1, NOTCH1, MCL1, CUL1, MTOR, JUN, CSF3R, FBXW7, JUNB, TRIM17, CCNE1, HUWE1

Gene set: SCF/FBXW7 Complex
